GO0010951 negative regulation of endopeptidase activity
Homo sapiens, miEAA, miRWalk GO mature

microRNAs (36):
- hsa-let-7a-5p
- hsa-let-7b-5p
- hsa-miR-1-3p
- hsa-miR-124-3p
- hsa-miR-125b-2-3p
- hsa-miR-132-3p
- hsa-miR-138-5p
- hsa-miR-143-3p
- hsa-miR-145-5p
- hsa-miR-146a-5p
- hsa-miR-151a-3p
- hsa-miR-155-5p
- hsa-miR-16-5p
- hsa-miR-186-5p
- hsa-miR-192-5p
- hsa-miR-204-5p
- hsa-miR-21-5p
- hsa-miR-215-5p
- hsa-miR-222-3p
- hsa-miR-26b-5p
- hsa-miR-301a-3p
- hsa-miR-30a-5p
- hsa-miR-30c-5p
- hsa-miR-30e-3p
- hsa-miR-320a-3p
- hsa-miR-335-5p
- hsa-miR-34a-5p
- hsa-miR-375-3p
- hsa-miR-423-5p
- hsa-miR-484
- hsa-miR-615-3p
- hsa-miR-7-5p
- hsa-miR-877-5p
- hsa-miR-92a-3p
- hsa-miR-98-5p
- hsa-miR-99a-5p
